Gene list: BL3004 (DDX10)
Species: Homo sapiens
Database: Harmonizome dataset NURSA Protein Complexes
Set type: protein complex
Association: protein-protein complex associations by identification of protein in complex recovered using IP-MS
Measurement: protein complex by immuno-precipitation followed by mass spectrometry

Genes (59):
- KIF15 (kinesin family member 15)
- NPM1 (nucleophosmin 1)
- RPL11 (ribosomal protein L11)
- GOLGA4 (golgin A4)
- ACTG2 (actin gamma 2, smooth muscle)
- TUBA3E (tubulin alpha 3e)
- TUBA1C (tubulin alpha 1c)
- TUBB6 (tubulin beta 6 class V)
- RPLP2 (ribosomal protein lateral stalk subunit P2)
- TUBB4B (tubulin beta 4B class IVb)
- ACTG1 (actin gamma 1)
- FGA (fibrinogen alpha chain)
- DLST (dihydrolipoamide S-succinyltransferase)
- COX4I1 (cytochrome c oxidase subunit 4I1)
- LMNA (lamin A/C)
- APOA1 (apolipoprotein A1)
- PLCG1 (phospholipase C gamma 1)
- FNDC11 (fibronectin type III domain containing 11)
- APOC3 (apolipoprotein C3)
- VIM (vimentin)
- GSPT2 (G1 to S phase transition 2)
- UBQLN1 (ubiquilin 1)
- EXOSC10 (exosome component 10)
- B3GLCT (beta 3-glucosyltransferase)
- FN1 (fibronectin 1)
- C3 (complement C3)
- PKM (pyruvate kinase M1/2)
- FHL3 (four and a half LIM domains 3)
- RBBP7 (RB binding protein 7, chromatin remodeling factor)
- DCD (dermcidin)
- SMARCE1 (SWI/SNF related BAF chromatin remodeling complex subunit E1)
- MKI67 (marker of proliferation Ki-67)
- TUBB2A (tubulin beta 2A class IIa)
- MAD1L1 (mitotic arrest deficient 1 like 1)
- C4B (complement C4B (Chido/Rodgers blood group))
- DBT (dihydrolipoamide branched chain transacylase E2)
- DDX5 (DEAD-box helicase 5)
- HSP90AB1 (heat shock protein 90 alpha family class B member 1)
- HNRNPK (heterogeneous nuclear ribonucleoprotein K)
- HRNR (hornerin)
- EEF1A2 (eukaryotic translation elongation factor 1 alpha 2)
- RUVBL2 (RuvB like AAA ATPase 2)
- DLAT (dihydrolipoamide S-acetyltransferase)
- PBRM1 (polybromo 1)
- DDI2 (DDI proteasomal shuttling factor 2)
- NUCLEOLIN (nucleolin multifunctional protein)
- FLNA (filamin A)
- HSPA2 (heat shock protein family A (Hsp70) member 2)
- TOP2A (DNA topoisomerase II alpha)
- DDX10 (DEAD-box helicase 10)
- XRCC6 (X-ray repair cross complementing 6)
- UBA52 (ubiquitin A-52 residue ribosomal protein fusion product 1)
- NUMA1 (nuclear mitotic apparatus protein 1)
- HP (haptoglobin)
- HSPA6 (heat shock protein family A (Hsp70) member 6)
- HSPA8 (heat shock protein family A (Hsp70) member 8)
- HSPA5 (heat shock protein family A (Hsp70) member 5)
- TUBB (tubulin beta class I)
- HSPA1B (heat shock protein family A (Hsp70) member 1B)
